Organism: Homo sapiens
Source: ChEA3 tissue library, urinary
Content: genes co-expressed with the factor in samples of this tissue

Co-expressed genes (300):
ZNF813, ZNF28, ZNF845, ZNF816, ZNF600, ZNF761, ZNF468, ZNF808, USP3, TAOK1, ZNF564, MTERF1, ZNF699, ZNF790, ARK2N, POLR1HASP, ZNF611, NBPF1, RP11-252A24.2, GRM3, SETMAR, ZNF702P, LIMD1, ZNF701, ZNF518A,
ZNF551, ZNF417, ZNF154, AC006116.20, CTD-2331H12.8, GAN, TULP4, RCAN3, CSNK1G1, IQANK1, ZNF137P, GTF2IP12, AC002429.5, STX6, ZNF550, TAF1, ADAM20, TTC6, VDAC1P8, NBPF3, KIF28P, UHRF2P1, SPDYE5, ZNF614, LINC01347,
ZNF337, ZNF805, RP11-1023L17.1, LRRC37BP1, FAM231D, EIF2AK3, FBXL13, ATOSA, SPDYE1, ZNF321P, RP5-1021I20.4, ZNF573, GUCY2C, NUTM2B, FDPSP7, RP11-43F13.1, AC007875.2, LDHAL6FP, ALG10, ZNF442, GANC, LINC00431, ZC3H12B, ZNF141, TAB3,
RP1-283E3.4, GHRL, ZNF415, TPTEP1, ZNF140, TPM3P9, LRRC37B, ADAD2, ADAT1, INSL6, CACNB2, ZNF561, ZNF211, TIRAP, PARGP1, ZNF586, SUGT1, RP11-15H20.8, AGO2, HMGN2P35, ZNF254, STARD5, IQCH, TMEM260, DTWD1,
RBM12B, ZNF107, ZNF718, BMS1P2, CC2D2B, LRRC8B, ZNF765, CTC-527H23.1, TRMT44, RP11-381O7.3, USP6NL, OR2C3, CTD-2012J19.1, ZFP90, LRRC37A17P, ZNF846, CHRNB2, OR5E1P, ZNF267, ITPRIPL2, RP11-705C15.2, ZNF544, ADAM20P1, BMS1P3, CTB-20D2.1,
NKAPP1, IPO5P1, DIP2C-AS1, KLHL42, MISFA, ZNF596, PFN1P2, RP11-295P9.13, SUGT1P3, ZNF133, STPG4, ZNF799, LONP2, CTD-2331H12.5, ZNF41, CASP8AP2, ZNF160, AF011889.5, ZNF649, JRK, RP11-255H23.2, ZNF304, DET1, GPATCH2L, RAB40A,
TIMM23B, RP11-496H1.1, HAPSTR1, ZDHHC20, CD99P1, LCOR, HNRNPA1P45, RP11-184J23.2, RP11-618P13.1, SVIL2P, PDXDC2P, ZNF605, EMP2, SMIM8, Z97634.3, HEATR4, ACYP2, USP31, ZNF708, KRT18P31, MLYCD, ZNF587B, MCPH1, ZNF836, RP11-23J18.1,
ZNF571, RP11-113D6.10, CYP4F29P, ATP2C2, CREB1, TAS2R12P, ZNF23, NFATC3, CCDC150P1, ZNF880, TBC1D2B, RP11-353N4.5, ANOS2P, ZNF217, ZNF440, RP11-697N18.3, ZNF433, STXBP5, RP11-419C5.2, FBXW8, GS1-114I9.3, SMG1P6, AC093642.5, ZNF613, ZNF778,
HCAR3, KCTD21, TSSK1B, LRRC37A16P, RPL23AP11, ZNF543, ZRANB1, CDH1, ZNF322, MRPL35P3, BMS1P4, SYT16, IRAG2, SLC71A3P, APOBEC3G, PALB2, ULK4, TRIM17, HLA-L, PGGT1B, RP11-495P10.10, RP11-69H7.2, ZBTB32, PFN1P4, EVX1,
MRPS31P5, RRN3P2, SRD5A2, PKD2L2, STX17, AC068279.3, TANC2, ZNF559-ZNF177, RPL13P6, RP5-1173I20.1, RP11-274B21.13, VSIG10, AC012501.3, PGAM1P5, ARAP2, RP11-504P24.3, HMGN2P46, ZNF700, RP11-686G8.1, ZNF460, KIF27, CTC-295J13.3, RPL23AP64, RP11-55J15.2, BTBD3,
SPDYE15, CTTNBP2NL, NBPF5P, LA16C-306E5.2, OR5BK1P, GPR79P, RP11-96C23.11, RP11-401E9.3, LINC00680, RP11-98L12.2, PFN1P8, GLUD1P3, AC005154.7, METTL15, SKINT1L, RP11-458D21.5, EIF4BP5, BMS1P21, BEND3P3, ZPR1P1, RP3-449O17.1, RP11-849H4.2, MCTP2, FAM184B, TSSK2,
AC092835.2, TANGO6, ARSLP1, BEAN1, TMF1, MKRN3, OR7E12P, HSFY2, CATSPERB, ZNF823, OR7E13P, TDH, CCDC192, MFAP3, SLC7A4, OR52H2P, TTBK2, AC016582.2, CEP164P1, RP11-815J4.6, RP11-303G3.6, RSU1P3, ZNF75D, ZNF345, RP11-507K12.1

Transcription factor: ZNF525 (zinc finger protein 525)
